PPP1R26-AS1
Homo sapiens, Enrichr library lncHUB lncRNA Co-Expression

Set type: genes whose expression correlates most with the named gene across public RNA-seq samples
Resource: https://amp.pharm.mssm.edu/lnchub/

Genes (100):
- SYNE4 (spectrin repeat containing nuclear envelope family member 4)
- JPT2 (Jupiter microtubule associated homolog 2)
- CFAP69 (cilia and flagella associated protein 69)
- TMEM210 (transmembrane protein 210)
- FOXA1 (forkhead box A1)
- ZFP62 (ZFP62 zinc finger protein)
- SPDEF (SAM pointed domain containing ETS transcription factor)
- MAP7 (microtubule associated protein 7)
- RAB3D (RAB3D, member RAS oncogene family)
- H2BC21 (H2B clustered histone 21)
- ZNF525 (zinc finger protein 525)
- NANS (N-acetylneuraminate synthase)
- TTC6 (tetratricopeptide repeat domain 6)
- C19orf48P (chromosome 19 open reading frame 48, pseudogene)
- PRR5-ARHGAP8 (PRR5-ARHGAP8 readthrough)
- TMC4 (transmembrane channel like 4)
- TXNDC16 (thioredoxin domain containing 16)
- NOXA1 (NADPH oxidase activator 1)
- RERE (arginine-glutamic acid dipeptide repeats)
- ZBTB42 (zinc finger and BTB domain containing 42)
- PLPP6 (phospholipid phosphatase 6)
- ZNF816 (zinc finger protein 816)
- OVOL2 (ovo like zinc finger 2)
- PRSS8 (serine protease 8)
- C9orf152 (chromosome 9 open reading frame 152)
- PM20D2 (peptidase M20 domain containing 2)
- ICA1 (islet cell autoantigen 1)
- ABHD11 (abhydrolase domain containing 11)
- DNPEP (aspartyl aminopeptidase)
- ZNF816-ZNF321P (ZNF816-ZNF321P readthrough)
- TMEM141 (transmembrane protein 141)
- COG3 (component of oligomeric golgi complex 3)
- AP1M2 (adaptor related protein complex 1 subunit mu 2)
- FAM120AOS (family with sequence similarity 120 member A opposite strand)
- CRACR2B (calcium release activated channel regulator 2B)
- ARHGAP8 (Rho GTPase activating protein 8)
- GPR160 (G protein-coupled receptor 160)
- CLDN3 (claudin 3)
- ZNF443 (zinc finger protein 443)
- PPM1H (protein phosphatase, Mg2+/Mn2+ dependent 1H)
- STRBP (spermatid perinuclear RNA binding protein)
- STX19 (syntaxin 19)
- NSUN7 (NOP2/Sun RNA methyltransferase family member 7)
- NAALADL2 (N-acetylated alpha-linked acidic dipeptidase like 2)
- TMPRSS2 (transmembrane serine protease 2)
- ZNF350 (zinc finger protein 350)
- PRAC1 (PRAC1 small nuclear protein)
- TSPAN1 (tetraspanin 1)
- PRAC2 (PRAC2 small nuclear protein)
- PDXDC1 (pyridoxal dependent decarboxylase domain containing 1)
- FANCF (FA complementation group F)
- HOXB13 (homeobox B13)
- CPNE4 (copine 4)
- ENTPD6 (ectonucleoside triphosphate diphosphohydrolase 6)
- NKX3-1 (NK3 homeobox 1)
- SIM2 (SIM bHLH transcription factor 2)
- PHOSPHO2 (phosphatase, orphan 2)
- ERGIC1 (endoplasmic reticulum-golgi intermediate compartment 1)
- STEAP2 (STEAP2 metalloreductase)
- RPL7A (ribosomal protein L7a)
- FBXL8 (F-box and leucine rich repeat protein 8)
- CBFA2T2 (CBFA2/RUNX1 partner transcriptional co-repressor 2)
- RPL10A (ribosomal protein L10a)
- CREB3L4 (cAMP responsive element binding protein 3 like 4)
- TRPM4 (transient receptor potential cation channel subfamily M member 4)
- GLB1L2 (galactosidase beta 1 like 2)
- TPRN (taperin)
- SLC35A3 (solute carrier family 35 member A3)
- PPP1R26 (protein phosphatase 1 regulatory subunit 26)
- RABL6 (RAB, member RAS oncogene family like 6)
- NEK5 (NIMA related kinase 5)
- SLC44A4 (solute carrier family 44 member 4)
- TMEM87B (transmembrane protein 87B)
- FAAH (fatty acid amide hydrolase)
- POLR3E (RNA polymerase III subunit E)
- ZNF761 (zinc finger protein 761)
- ZNF613 (zinc finger protein 613)
- ZNF799 (zinc finger protein 799)
- ARHGEF38 (Rho guanine nucleotide exchange factor 38)
- EPCAM (epithelial cell adhesion molecule)
- RPL12 (ribosomal protein L12)
- CANT1 (calcium activated nucleotidase 1)
- WDR90 (WD repeat domain 90)
- GRHL2 (grainyhead like transcription factor 2)
- CCDC125 (coiled-coil domain containing 125)
- KLK3 (kallikrein related peptidase 3)
- PNPLA7 (patatin like domain 7, lysophospholipase)
- ECPAS (Ecm29 proteasome adaptor and scaffold)
- TTC12 (tetratricopeptide repeat domain 12)
- WNK2 (WNK lysine deficient protein kinase 2)
- HID1 (HID1 domain containing)
- GK5 (glycerol kinase 5)
- CCDC183 (coiled-coil domain containing 183)
- PDE9A (phosphodiesterase 9A)
- ARFIP2 (ARF interacting protein 2)
- C2orf15 (chromosome 2 open reading frame 15)
- SH3GLB2 (SH3 domain containing GRB2 like, endophilin B2)
- ARRDC1 (arrestin domain containing 1)
- SEC16A (SEC16 homolog A, endoplasmic reticulum export factor)
- ZSCAN16 (zinc finger and SCAN domain containing 16)
